Factor: HMO1 (Hmo1p)
Organism: Saccharomyces cerevisiae
Source: ChIP-Atlas target genes
Method: ChIP-seq peaks within 1 kb of the transcription start site, averaged over public experiments; at most 1,000 genes are listed

Genes ranked by mean peak score (1000):
RPL40A MLP2 UGO1 RPL27B RPL35A YOR292C RPS10A TOS4 RPL37A RPS24B RPL17B ATG27 TEM1 RPS1B RPS6B RPS6A RXT3 RPL31A RPS11B FMP23 YGL188C-A RPS26A COX4 YGR117C RPS23A
RPL33A RPS11A VMA6 RPL6B YNL162W-A RPS23B RPL42A RIA1 NAT3 RPL42B RPL36A CHS7 RTA1 RPS0A YBL071C-B RPS8A KTI11 AST1 RPL6A UTP22 SLX8 RPL23B RPL17A RPS0B FRE8
RPS21B LCB3 RPS4B MNL1 RPS27B ECM12 RPL13A RPL12B RPL16A CSM2 SFT1 RPL14A RPS7A RPL20B RKI1 RPL2B RPL32 ROX3 RPL34A HMF1 RPS16B RPS9B RPL21A RPL24B RPL33B
RPS19B GAG1 YLR406C-A RPL31B YGK3 RPL25 RPL23A RPS5 YOL038C-A RPS15 RPP2A RPS16A RPL13B BBC1 RPL12A RPS24A RPL16B YBL028C RPL19B RPS8B AST2 YMR242W-A RPL20A RPL18A RPL19A
AAC3 RPL34B MMF1 RPS22A RPL39 RPL30 RPL24A YJR146W RPS4A HMS2 TDA3 RPL27A RPS14A HMO1 ARG82 EMG1 ZTA1 RPL35B YOL166W-A YFL068W YER190C-B RPL2A YNR077C YBL111C UTP6
RPS18A YHL049C YPR202W YFL064C YML6 RPS17A DFR1 YCR108C YOL103W-A YGR038C-A RPS18B YPR137C-A YML040W YLR227W-A YJR026W YGR027W-A YDR261C-C YAR010C YPL257W-B YPL257W-A YLR157C-B YLR157C-A YJR027W YER138C YER137C-A
YDR365W-A YLR256W-A TPS2 YDR261C-D TPS1 YML133C YPR158C-C YOL103W-B YML039W YER189W YLR162W YLR161W YLR159W YLR156W RRT15 RIT1 RAS2 YLR159C-A YLR157C-C YLR156C-A YLR154C-H RPL36B RPS7B DOT6 YRF1-8
YRF1-7 YRF1-6 YRF1-5 YRF1-3 YRF1-1 YGR067C PMP2 GTT3 RIM8 RPL26A HST2 RPS25B NUP2 FET3 AAC1 TIM9 GAC1 YER137C LAF1 PEX2 OPT1 CBP1 YEL075C YHR218W RPS29A
REH1 YLR462W HOF1 EIS1 YJR115W RSM7 SOD1 ADO1 SRF1 RPL41B DIP5 CUP9 YOR161C-C PNS1 VHR1 RGI2 RPL15B RAD16 CYC8 YML100W-A TSL1 CUE4 TPO1 YPR159C-A GPH1
PGM2 PGM1 TCP1 CCT6 RPS2 MON1 YAP1801 SOL3 MPC2 CLN3 SET4 UME6 SNF11 STF2 RRT5 YNR014W PHS1 PHO91 MCM1 ARG80 RPS9A YGR050C FMP48 RAS1 CRC1
TKL2 TEF2 TEF1 MGA1 ALD6 LSM5 FTR1 YPR063C ROX1 EXG1 GCN4 TOS3 YMR105W-A ASN2 YLL066W-B HIS4 YDL124W HNT1 CDC48 CLN1 TYE7 KNS1 COX19 YER138W-A PGK1
ADP1 GIS1 ROT2 OM14 YGR161W-C RPL21B BPH1 ARL1 ARF2 ARF1 SDS23 OLE1 RPS17B ADA2 VAC17 CHA1 TLD1 YLR410W-B YLR410W-A YGR161W-B YGR161W-A YFL002W-B YFL002W-A YDR210W-B YCL020W
YCL019W YOR192C-B YDR034C-D TIM13 YLR326W RPL38 TRS23 EDC2 PYC1 SRX1 MDH2 MDH1 CYT2 GRH1 EMI2 FAB1 YRF1-2 SYC1 NDE1 VPS60 RIB3 HHF2 PDR15 YFR018C GIP3
YDR261W-A YML053C SUR7 CLB5 PRP8 SER1 RPS30B FYV12 EFT2 EFT1 ATO3 YOR032W-A SFL1 RUP1 OPT2 YDR246W-A VHS1 ICY1 CMC4 YOR268C PAC1 HRK1 ARA2 HAA1 PRY1
PGA2 LSM7 ALF1 HMS1 LOT5 FAS1 SAC7 TDH3 YBR053C MRP20 NOC4 ASN1 TRR1 TRP4 YOR293C-A RRS1 PMP3 WSC4 OCA5 ACC1 PEX25 GAT1 FRS2 GIS4 ERG25
YPL068C RGL1 RSB1 NDL1 HAP1 CCS1 YBL055C TOD6 RPA14 CPR1 IGD1 GSY1 STE4 MGM1 HAP4 ULA1 LSP1 RPS26B HHT2 COM2 YJL028W YJL027C RNR2 PCL5 TIM21
RPL26B GND1 ADR1 VHR2 MET4 LEU4 CIT2 CAR1 NPL3 NCE102 ACH1 RGS2 IXR1 UBP9 MIG1 GTO3 CTT1 HYP2 YPR158W-A YOR142W-A YMR051C YML045W-A YGR161C-C YER159C-A YDR316W-A
YDR098C-A YBR012W-A THI7 YJR028W MUP1 HOR7 MSN2 TRM12 YPR137C-B MSS4 VPS53 ZEO1 SHR5 MDY2 DIG1 CYR1 CTK2 CAM1 YPR158W-B YMR050C YER160C SEG1 PDR5 KCC4 AGP1
SOL4 TPO3 TDA6 YML045W YDR316W-B TPO2 CBF2 YHR214W YHR213W-B YHR213W-A YAR066W YAR064W YJL043W MHP1 MIM2 ICT1 ERG27 TPC1 CYM1 NOP12 YOR142W-B HAL1 YMR265C THI2 RSN1
PUS2 SOH1 SCS3 MET13 ERG1 IPT1 COS111 NAG1 IMO32 GSC2 ACO2 RTN1 LYS4 YGR122W YGR121W-A MEP1 YNL054W-A LYS21 RPL9A MTC7 RNR4 PUT7 YLR278C YGR038C-B YDR098C-B
REC8 ACO1 YLR227W-B FBA1 CLB1 ACA1 YMR046C YMR045C YBL005W-B YBL005W-A SCW4 BBP1 PRE7 FUI1 YBR219C UTR5 PYC2 CAC2 ANP1 NAT4 MOT3 HOM2 CCC2 NMA1 MOT1
YDR365W-B YKL096C-B SPT8 ERG3 CWP2 UBC9 UBC5 TPO4 MOD5 BUB2 YOR302W SKS1 RMI1 RAX1 CPA1 YJR029W YGR027W-B PHO8 KRE2 CWC21 LRP1 GID8 GAT2 YGR161C-D YER158C
HTB2 HTB1 HTA2 BUR6 MSB2 YHR086W-A RTC3 RNR3 RNR1 FIS1 EFM4 ECM30 DIF1 CAR2 TEC1 SLS1 RRN5 PUT1 SLM4 ECM33 PMR1 CUP2 ATP1 ZWF1 NAR1
YOR394C-A HCM1 BUD31 STP4 SIT4 PPX1 SPO73 SCT1 RRN6 FMT1 TGL2 YER152C PTP3 PET122 OXA1 YER188C-A YPR148C BUD9 VMA7 MTL1 RSF2 CIS3 NUP192 ERG10 YJL077W-B
PRY3 PPT1 YBL029W YBL029C-A RPL37B PLM2 RPL1B RPL1A MRM2 YNL042W-B BOP3 SPG4 ILV2 RTS3 DED1 ORM2 DIC1 NDJ1 YCR102C YML082W SPC25 MTO1 ISC1 AFG3 ADE57
SRP40 VPS73 SNQ2 RPL28 CWP1 PDR16 GYP6 ELA1 CCW12 PUT4 ESF1 RPF1 TIR3 PDR11 PAR32 DLD1 BDF1 CIN5 YHR054C SSK1 NSE1 CUP1-2 CUP1-1 TIM10 COX20
YNL018C PUB1 TMA10 HMG1 YCK1 SPL2 ARO9 MIT1 YDR524C-B SNA2 RBA50 ILV5 ATG33 YJL107C IME2 SED1 SOK2 MNN4 YCH1 PCT1 ADE3 YKL063C YGR146C-A NAT2 MSN4
ECL1 PHD1 WTM1 SDP1 POR2 YDR262W PTC2 GTA1 IES6 GLY1 SUT1 RAD54 YBR012W-B TIM23 NRT1 YPC1 YBR182C-A SMP1 PAH1 RPS1A STL1 NCA3 ASF1 PTR2 HIS3
YKL183C-A GAL2 DCD1 YDL022C-A DIA3 AVT3 AHP1 PTK1 TYW3 PRX1 PHO84 KIP1 GTR1 YDR124W TOS8 INO2 ISU1 DSF2 YJL077W-A RPL41A NET1 ICS3 CAX4 PHM7 YKR041W
GIC2 XBP1 SGA1 YBR196C-B HBT1 FMP45 SDH9 YOR381W-A TMA46 PSA1 FIT2 ECM3 CYT1 KTI12 SPO24 RPL11A PRE2 HEM1 CYC1 ANB1 ORM1 ACB1 YLL066C PDS5 TDH2
DUR12 IRA2 SRB2 PUP2 ENO2 ENO1 WTM2 PRR2 NOP6 SNL1 CIN1 BAR1 DMO1 PRM4 MRPL15 JHD2 HEM12 BAP3 ATP2 MPF1 YDR034C-C YHR214C-C YHR214C-B SDH1 UBC8
UBC12 STE20 SPT7 SHU1 MRP4 ALD4 YKL068W-A YAP6 SWM1 SPO20 ACT1 PBI1 GDH1 VTC1 ALD5 SAM3 GAL1 GAL10 SSO1 ADH1 YOR342C SUR1 LGE1 LCL1 SLO1
MDV1 ISC10 HSP150 AFT1 YLR415C YHR022C-A YHR022C VPS36 PUN1 MYO1 TIR1 SSS1 AFR1 YPR158C-D GPA1 YIL092W YBR197C RSM25 YLR257W YGR035W-A YGR035C YPR203W YFL065C YET3 BDF2
RIM4 PBI2 GCD6 CYC3 YNL134C FYV6 FKS1 VPS71 DSF1 MRM1 YIL055C YIL054W GPP1 MIM1 MDM38 LAG2 YNL054W-B POR1 LSB6 GSH1 TPI1 YRM1 LCB4 YHR007C-A SOD2
PYK2 ERG11 PRE1 PLB1 ADI1 SSO2 RTP1 ADD37 YDR249C UFO1 RPM2 PAM1 HXK1 SMM1 HOG1 HSH49 TSR1 RPS29B YGL039W AMN1 YOL019W-A TOS7 IDH2 UTH1 ALG13
YDR169C-A THI72 STB3 YOX1 YLR412C-A YDR261W-B TSA1 INA1 GGC1 TRM13 STE2 PCL10 GYP8 ADH3 FAA4 COA6 YLR460C IRC7 EOS1 APT2 VMA22 MED6 FYV4 PDR12 YAH1
UGP1 LEE1 AIM26 GPM1 YMR262W TPS3 RPS3 GPD1 APC11 RPS27A YJL047C-A UBX6 MLS1 DCP2 HST3 AHC1 MRX19 LYS20 YAT1 YAR035C-A SWH1 PEX6 MDJ2 EGT2 WHI5
TGL5 LPX1 YPL060C-A YJL114W YHL009W-B YHL009W-A COG8 UBC11 PAM16 POC4 KES1 ASI1 SMT3 SDH7 GNP1 YCR024C-B PMP1 HEM13 MSN5 MCM7 YLL067C TRS120 SIZ1 ADE8 RPL10
NCP1 BUD20 SNF6 MRPS35 CTS1 MAM3 GPD2 YLR297W SFP1 DUS3 RPS19A MNT3 LEU2 IMD2 YHR175W-A CTR2 YJL225C YIL177C HSP10 FLC1 FPT1 PRY2 YRO2 YOR192C-A PEX27
TRX1 RPB7 GAP1 PMD1 MRH4 YER053C-A RPA34 PET9 POG1 MET6 IES5 CLN2 SBP1 RPL8A RPL7A MRS3 VID28 GTS1 ATG1 AGE1 SKN1 TAT1 ALG14 UPS2 SEC10
